# TG(14:1(9Z)/20:3n6/20:4(8Z,11Z,14Z,17Z))

Organism: Homo sapiens
Source: Harmonizome dataset HMDB Metabolites of Enzymes
Set type: metabolite
Association: protein-metabolite associations by manual literature curation
Measurement: association by literature curation

Genes (34):
PLB1 CETP DGAT2 CPT1B PNPLA3 APOB CEL CD36 PNLIPRP2 MOGAT2 PNLIPRP1 LIPE LIPF APOE MOGAT3 LIPC MOGAT1 MGLL APOA5 MTTP PNLIP LPL APOA1 PNPLA4 DGAT1
LIPA CPT2 SLC27A1 P4HB CES1 APOA4 APOC3 LIPG CPT1A

Link: http://www.hmdb.ca/metabolites/HMDB48156
